IL4I1 (Homo sapiens): relations recorded in MSigDB transcription factor motif sets

IL4I1 has its expression controlled by E2F1; E2F4; EBF2; MYB; NRF1; RB1; RELA; SP1; SPI1; TCF3; TFAP2A; TFAP2C; TFDP1; TFDP2.